breast carcinoma
Rattus norvegicus, Alliance of Genome Resources disease annotations

A breast cancer that has material basis in abnormally proliferating cells derives from epithelial cells.

Identifier: DOID:3459
Synonyms: breast carcinomas; carcinoma of breast; human mammary carcinoma; human mammary carcinomas; mammary carcinoma
Parent terms: is a breast cancer; is a carcinoma
Child terms with annotated genes: breast lobular carcinoma (9); breast ductal carcinoma (64); breast adenocarcinoma (11); breast metaplastic carcinoma (1); Ehrlich tumor carcinoma (2); female breast carcinoma (1); sporadic breast cancer (6); breast carcinoma in situ (55)
Evidence codes: IEA electronic annotation; IEP expression pattern

Associated genes (94):
- Abce1 (ATP binding cassette subfamily E member 1): marker via orthology, IEA based on ABCE1 (Hsa)
- Abcg2 (ATP binding cassette subfamily G member 2): marker via orthology, IEA based on ABCG2 (Hsa)
- Abcg3 (ATP-binding cassette, subfamily G (WHITE), member 3): marker via orthology, IEA based on ABCG2 (Hsa)
- Abcg3l2 (ATP-binding cassette, subfamily G (WHITE), member 3-like 2): marker via orthology, IEA based on ABCG2 (Hsa)
- Abcg3l4 (ATP-binding cassette, subfamily G (WHITE), member 3-like 4): marker via orthology, IEA based on ABCG2 (Hsa)
- Acod1 (aconitate decarboxylase 1): marker via orthology, IEA based on ACOD1 (Hsa)
- Adam28 (ADAM metallopeptidase domain 28): marker via orthology, IEA based on ADAM28 (Hsa)
- Afdn (afadin, adherens junction formation factor): marker via orthology, IEA based on AFDN (Hsa)
- Amacr (alpha-methylacyl-CoA racemase): marker via orthology, IEA based on AMACR (Hsa)
- Apex1 (apurinic/apyrimidinic endodeoxyribonuclease 1): marker via orthology, IEA based on APEX1 (Hsa)
- Atm (ATM serine/threonine kinase): marker via orthology, IEA based on ATM (Hsa)
- Atp7b (ATPase copper transporting beta): marker via orthology, IEA based on ATP7B (Hsa)
- Bcl2l1 (Bcl2-like 1): marker via orthology, IEA based on BCL2L1 (Hsa)
- Bcl2l10 (Bcl2-like 10): marker via orthology, IEA based on BCL2L10 (Hsa)
- Bin1 (bridging integrator 1): implicated via orthology, IEA based on BIN1 (Hsa)
- Brca1 (BRCA1, DNA repair associated): marker via orthology, IEA based on BRCA1 (Hsa)
- Brip1 (BRCA1 interacting DNA helicase 1): marker via orthology, IEA based on BRIP1 (Hsa)
- Ca9 (carbonic anhydrase 9): marker via orthology, IEA based on CA9 (Hsa)
- Cadm1 (cell adhesion molecule 1): implicated via orthology, IEA based on CADM1 (Hsa)
- Casp3 (caspase 3): marker via orthology, IEA based on CASP3 (Hsa)
- Cav1 (caveolin 1): implicated via orthology, IEA based on CAV1 (Hsa)
- Cbx7 (chromobox 7): marker via orthology, IEA based on CBX7 (Hsa)
- Cd46 (CD46 molecule): marker via orthology, IEA based on CD46 (Hsa)
- Cd46l1 (CD46 molecule like 1): marker via orthology, IEA based on CD46 (Hsa)
- Cd59b (CD59b molecule): marker via orthology, IEA based on CD59 (Hsa)
- Cd82 (Cd82 molecule): marker via orthology, IEA based on CD82 (Hsa)
- Cd9 (CD9 molecule): marker via orthology, IEA based on CD9 (Hsa)
- Cdc25a (cell division cycle 25A): marker via orthology, IEA based on CDC25A (Hsa)
- Cdc25b (cell division cycle 25B): marker via orthology, IEA based on CDC25B (Hsa)
- Cdh13 (cadherin 13): implicated via orthology, IEA based on CDH13 (Hsa)
- Cdk4 (cyclin-dependent kinase 4): implicated via orthology, IEA based on CDK4 (Hsa)
- Crp (C-reactive protein): marker via orthology, IEA based on CRP (Hsa)
- Ctcf (CCCTC-binding factor): marker via orthology, IEA based on CTCF (Hsa)
- Cxcl12 (C-X-C motif chemokine ligand 12): implicated via orthology, IEA based on CXCL12 (Hsa)
- Cyp24a1 (cytochrome P450, family 24, subfamily a, polypeptide 1): marker via orthology, IEA based on CYP24A1 (Hsa)
- Dcn (decorin): implicated via orthology, IEA based on DCN (Hsa)
- Ddr1 (discoidin domain receptor tyrosine kinase 1): implicated via orthology, IEA based on DDR1 (Hsa)
- Egfr (epidermal growth factor receptor): implicated via orthology, IEA based on EGFR (Hsa) | marker via orthology, IEA based on EGFR (Hsa)
- Eno2 (enolase 2): marker via orthology, IEA based on ENO2 (Hsa)
- Ep300 (EP300 lysine acetyltransferase): marker via orthology, IEA based on EP300 (Hsa)
- Esr1 (estrogen receptor 1): implicated via orthology, IEA based on ESR1 (Hsa) | marker via orthology, IEA based on ESR1 (Hsa)
- Fas (Fas cell surface death receptor): marker via orthology, IEA based on FAS (Hsa)
- Fbxo11 (F-box protein 11): implicated via orthology, IEA based on FBXO11 (Hsa)
- Fgf2 (fibroblast growth factor 2): marker via orthology, IEA based on FGF2 (Hsa)
- Fzd1 (frizzled class receptor 1): marker via orthology, IEA based on FZD1 (Hsa)
- Fzd2 (frizzled class receptor 2): marker via orthology, IEA based on FZD2 (Hsa)
- Hdac1 (histone deacetylase 1): marker via orthology, IEA based on HDAC1 (Hsa)
- Hdac1l (histone deacetylase 1-like): marker via orthology, IEA based on HDAC1 (Hsa)
- Igf2r (insulin-like growth factor 2 receptor): marker via orthology, IEA based on IGF2R (Hsa)
- Kdm6b (lysine demethylase 6B): marker via orthology, IEA based on KDM6B (Hsa)
- Kdr (kinase insert domain receptor): marker via orthology, IEA based on KDR (Hsa)
- Klk6 (kallikrein related-peptidase 6): marker via orthology, IEA based on KLK6 (Hsa)
- Kmt2d (lysine methyltransferase 2D): marker via orthology, IEA based on KMT2D (Hsa)
- Lzts1 (leucine zipper tumor suppressor 1): marker via orthology, IEA based on LZTS1 (Hsa)
- Mdc1 (mediator of DNA damage checkpoint 1): marker via orthology, IEA based on MDC1 (Hsa)
- Mmp14 (matrix metallopeptidase 14): marker via orthology, IEA based on MMP14 (Hsa)
- Mre11 (MRE11 double strand break repair nuclease): marker via orthology, IEA based on MRE11 (Hsa)
- Msh2 (mutS homolog 2): marker via orthology, IEA based on MSH2 (Hsa)
- Msh6 (mutS homolog 6): marker via orthology, IEA based on MSH6 (Hsa)
- Mtus1 (microtubule associated scaffold protein 1): marker via orthology, IEA based on MTUS1 (Hsa)
- Ncoa1 (nuclear receptor coactivator 1): marker via orthology, IEA based on NCOA1 (Hsa)
- Ncoa3 (nuclear receptor coactivator 3): marker via orthology, IEA based on NCOA3 (Hsa)
- Nme1 (NME/NM23 nucleoside diphosphate kinase 1): marker via orthology, IEA based on NME1 (Hsa)
- Nqo2 (N-ribosyldihydronicotinamide:quinone dehydrogenase 2): implicated via orthology, IEA based on NQO2 (Hsa)
- Parl (presenilin associated, rhomboid-like): marker via orthology, IEA based on PARL (Hsa)
- Pdgfra (platelet derived growth factor receptor alpha): marker via orthology, IEA based on PDGFRA (Hsa)
- Pdgfrb (platelet derived growth factor receptor beta): marker via orthology, IEA based on PDGFRB (Hsa)
- Plcg1 (phospholipase C, gamma 1): marker via orthology, IEA based on PLCG1 (Hsa)
- Plk1 (polo-like kinase 1): marker via orthology, IEA based on PLK1 (Hsa)
- Plk3 (polo-like kinase 3): marker via orthology, IEA based on PLK3 (Hsa)
- Pole (DNA polymerase epsilon, catalytic subunit): implicated via orthology, IEA based on POL2 (Sce)
- Prss8 (serine protease 8): marker via orthology, IEA based on PRSS8 (Hsa)
- Psmb9 (proteasome 20S subunit beta 9): marker, IEP PMID:21889127
- Rhoa (ras homolog family member A): implicated via orthology, IEA based on RHOA (Hsa)
- Rrm2 (ribonucleotide reductase regulatory subunit M2): marker via orthology, IEA based on RRM2 (Hsa)
- RT1-Db1 (RT1 class II, locus Db1): implicated via orthology, IEA based on HLA-DRB1 (Hsa)
- RT1-Db2 (RT1 class II, locus Db2): implicated via orthology, IEA based on HLA-DRB1 (Hsa)
- Smad2 (SMAD family member 2): marker via orthology, IEA based on SMAD2 (Hsa)
- Snw1 (SNW domain containing 1): marker via orthology, IEA based on SNW1 (Hsa)
- Sox4 (SRY-box transcription factor 4): marker via orthology, IEA based on SOX4 (Hsa)
- Srd5a1 (steroid 5 alpha-reductase 1): marker via orthology, IEA based on SRD5A1 (Hsa)
- Srd5a2 (steroid 5 alpha-reductase 2): marker via orthology, IEA based on SRD5A2 (Hsa)
- Stat1 (signal transducer and activator of transcription 1): implicated via orthology, IEA based on STAT1 (Hsa)
- Stat4 (signal transducer and activator of transcription 4): implicated via orthology, IEA based on STAT1 (Hsa)
- Stk11 (serine/threonine kinase 11): marker via orthology, IEA based on STK11 (Hsa)
- Terc (telomerase RNA component): marker via orthology, IEA based on TERC (Hsa)
- Tfrc (transferrin receptor): implicated via orthology, IEA based on TFRC (Hsa)
- Thoc5 (THO complex subunit 5): implicated via orthology, IEA based on THOC5 (Hsa)
- Thrb (thyroid hormone receptor beta): implicated via orthology, IEA based on THRB (Hsa)
- Timp3 (TIMP metallopeptidase inhibitor 3): implicated via orthology, IEA based on TIMP3 (Hsa) | marker via orthology, IEA based on TIMP3 (Hsa)
- Twist1 (twist family bHLH transcription factor 1): implicated via orthology, IEA based on TWIST1 (Hsa)
- Vegfc (vascular endothelial growth factor C): implicated via orthology, IEA based on VEGFC (Hsa)
- Wnt2 (Wnt family member 2): implicated via orthology, IEA based on WNT2 (Hsa)
- Zfhx3 (zinc finger homeobox 3): marker via orthology, IEA based on ZFHX3 (Hsa)

Further genes annotated to more specific terms (129):
Abcb1a Abcb1b Adgrb1 Ager Akr1c1 Akr1c12l1 Akr1c13 Akr1c14 Akr1c19 Akr1c3 Akr1c3l1 Akt1 Ang Ang2 Anxa1 Anxa2 Ar Areg Arpc2 Aurka Bcar1 Bcl2 Birc5 Bnip3 Brca2
Brms1 Bsg Casp6 Cat Ccl5 Ccn6 Ccnd1 Ccnd2 Ccnd3 Ccne1 Cd40 Cd40lg Cd44 Cdh1 Cdkn1a Cdkn2a Cdkn2b Clu Crkl Csnk1e Ctnna1 Ctnnb1 Cyp1b1 Dlg1 Ebag9
Erbb2 Erbb3 Erbb4 Ezh2 Faslg Fgd1 Fgfr2 Fgfr3 Fhit Flt1 Fosl1 Foxc1 H19 Hif1a Hoxb13 Hoxb7 Hsd17b1 Il13 Il18 Inha Jup Kiss1 Kit Klk10 Ksr1
Map2k4 Met Mier3 Mlh1 Mmp13 Mmp2 Mmp9 Mthfr Muc1 Mxi1 Ncoa4 Nefl Notch4 Ntrk3 Pak2 Pcna Pgr Phb1 Phb1l2 Plk4 Prkca Prkci Pten Ptges Ptgs2
Ptk2 Rad50 Rb1 Rela Rictor Runx3 Slco1b2 Socs1 Socs2 Socs3 Src St14 Stat5a Tert Tff1 Timp2 Timp4 Tmbim6 Tnf Tnfrsf10b Top2a Tp53 Tp73 Tymp Ubr5
Vegfa Wif1 Xiap Xrcc1
